# Cicatrization

Organism: Homo sapiens
Source: DisGeNET, all sources
Class: Pathologic Function

Score 0.1 to 0.3 (13):
COL1A1, COL1A2, COL7A1, ECM1, HLA-DRB1, NPPA, PPOX, IKBKG, ADAMTS2, MFN2, BTNL2, CHST14, CYP26C1

UMLS: C0008767
